microRNA set: GO0005777 peroxisome
Species: Rattus norvegicus
Database: miEAA, miRWalk GO mature

microRNAs (15):
rno-let-7a-5p, rno-let-7c-5p, rno-let-7i-5p, rno-let-7d-3p, rno-let-7b-5p, rno-miR-185-5p, rno-miR-92a-3p, rno-miR-138-5p, rno-miR-223-3p, rno-miR-382-5p, rno-miR-320-3p, rno-let-7i, rno-miR-129-5p, rno-let-7b, rno-miR-338-3p
